Organism: Homo sapiens
Source: Harmonizome dataset Klijn et al., Nat. Biotechnol., 2015 Cell Line Gene Expression Profiles
Set type: cell line
Association: gene-cell line associations by differential expression of gene across cell lines
Measurement: gene expression by RNA-seq

High expression (717):
TAF15, LYSMD4, ALPK3, GJC2, ZNF587, AGO2, MIR1306, VSIG10L, MYO19, RHBDF1, SBSPON, MIR4750, UBE2K, SNORA64, SIGIRR, CHRAC1, MZF1, ARVCF, ZNF321P, LOC100128416, HIRA, SELENOW, LOC283335, DGCR11, DHRS11,
ZNF816-ZNF321P, DGKH, RBM41, ARHGAP23, MLLT6, DGCR8, GNB1L, UPF2, ACACA, TRNP1, PAQR5, CYP3A5, LOC100131691, ZNF169, ST3GAL1, AGRN, LOC100508782, NOP14, FAM91A1, EPS8L1, GATD1, RASSF7, FER1L4, CRIPAK, NF1,
RANBP1, DHX15, NAPRT, RGS2, ATAD2, CHRNA10, PGGHG, ENC1, LOC100129104, RAD21, DSCC1, UBE2D3, BAIAP2-DT, CFAP44, CMTR2, POLR1G, NBEAL1, TRAPPC9, LRP8, LOC100506458, ZNRF3, SUZ12, EOLA2-DT, MIR3610, RTL10,
CATSPER2, U2AF2, SLC45A4, UTP23, ZNF888, TRIB1, EFNB1, ZNF628, GCC2, SH3BP2, SLC23A3, USF3, PHRF1, LOC145694, RAD21-AS1, MRPL13, MROH6, EML4, RPS15AP10, WASH3P, CALML4, MTBP, NUDC, PIGW, MIR3176,
PPIP5K1, ADAP1, ZDHHC8, LSMEM1, PRR12, EFNA2, ERF, BRCA2, UQCC3, SLC75A1, TMEM33, LIN54, PGCKA1, HSPH1, STK39, ZNF587B, PDZD8, SEMA4G, FHIP1B, SLC25A22, ALDH16A1, PLK4, DENND2D, WASHC5, ROCK2,
ONECUT2, NAA15, ANKRD10-IT1, ENOPH1, MNS1, SNORA56, HSPA4L, PRICKLE4, ARHGAP32, NIPAL1, SNORA52, UVSSA, PTK2, OIP5, IFFO2, ROR1, HSPA12B, HERC2P9, BPTF, PKP4, KLF5, ZNF592, LCOR, SULT2B1, NECTIN2,
MRPL45, MMRN2, CISD3, TARS3, MIR3618, BEND3, IRF3, NOL11, AQP6, LRBA, UBR1, ABCC3, TANK, EIF3H, SLC45A3, NR1H3, GPD1, VWA1, NOP14-AS1, FSIP1, PTPRH, ZHX1-C8orf76, ACRV1, LYPLA2, NTAQ1,
METAP1, ZBTB3, PTPN4, PRKD2, BTNL9, HOXB9, ZNF830, FAM135A, RNF43, PHF20L1, MKI67, SLC12A2, TATDN1, AKR7L, SAMD12, MARK2, ETFB, PLXNB1, CLCN2, NLE1, ESAM, LOC100507564, SLC44A4, TPRG1L, NOXO1,
MTAP, DNM1, AFDN, LOC100288637, LINC01311, LOC440434, BHLHE41, KIAA1958, RPP38-DT, SMG1, FA2H, PIWIL4, INO80, RTN4R, ZNF780A, NYNRIN, LOC729737, CNOT12, PHLDB1, POLQ, TBC1D3, TNIP2, SLC16A5, PLIN4, PSMD12,
DKC1, CEACAM1, EWSR1, RAD51D, SOCS7, CWC25, AKT1S1, NPIPB11, NOX1, PPM1N, ARHGAP35, DNAH7, GCGR, LIG3, SCAF1, ATP2C2, MAD2L1, SLC1A5, C8orf76, ARFIP1, TAF2, CMTM1, DCUN1D4, MYRF, STIM2,
CARD9, RGL3, RDM1, EFR3A, ASAP2, IFI27, SMARCA5-AS1, FUT4, IRF7, FBXO41, STK35, METTL15, RDH13, KRT18, TADA2A, ADAM1A, EIF1AX, AP1B1, TSPAN1, GSTCD, CRKL, MAP3K4, SMPD3, LAD1, SFXN5,
SNORD86, EIF4E, SIPA1L3, PROZ, ZNF710, TMEM62, RAB11A, GREP1, EPOP, LIMS2, GPX2, PIK3R1, EPHB4, PTOV1-AS1, PHLDA2, PARP14, PAICS, C9orf163, LIN7C, BLOC1S3, GALNT12, TBC1D17, GRAMD1B, LOC100130428, KCNIP4,
BCKDHB, G3BP2, PIP4K2B, FBXO46, ZHX1, FRAS1, RNF32, CSTF2, NSD2, PIF1, ZNF865, LOC100134822, SPTY2D1, TCF7L2, SAPCD2, PIK3C2A, RARG, EIF3J, IFI6, GLIPR1L1, TRIM54, CDHR5, TAS2R5, TBC1D31, ACSM3,
LIME1, SPRED1, BMP4, TRMT2A, CTBP1, C15orf62, BLTP1, MAL2, ZBTB7A, ASCC2, ATP6V1B1, NR2F6, NUP98, TBX10, HNRNPUL1, LIPE, TXNRD2, RASSF3, LMTK1, TNK2, NUDT4, MIR1304, ANKRD10, TMEM54, TOR4A,
LGALS4, EXPH5, DHX34, MUC12, MYO18A, ETS2, HMGA1, LOC100129917, AQR, PRR5L, CAPN12, MAEA, ANKRD17, SNORD73A, EHF, CHIC1, KIF9, ZFAT, MYH14, UTP6, SNORA3A, ZNF579, MYORG, TUBGCP4, RSPH1,
CTBP1-AS, GGNBP2, HRAS, LAP3, SMARCA5, TRIM66, SNORD101, SNORA51, MIR4712, LRCH1, TMEM74B, SLC35A1, PDS5B, LRRC56, KCNQ4, STARD10, TRIM44, GRIN2D, ZNF239, DERL1, BCAM, MIR937, SLC35F2, TRMT44, NDUFB9,
SLC9B1, SNORA21, SORD, ANXA4, SMIM5, NAA50, TOMM40, DCAF16, DOK4, ZFAT-AS1, HNRNPL, ZBTB2, RASGRF2, RAD51-AS1, DGCR2, TANGO2, NUDT4B, LRATD2, LPCAT4, DET1, MLEC, KCNJ14, LOC153684, ZFAND2B, PDE4C,
XRCC2, SPATA6L, ITGAM, TPM3P9, AGAP5, ZNF609, CUL4A, SGK2, RAB20, TM9SF3, SPRN, PLAAT3, LOC645513, CLN6, SEL1L3, LPCAT2, UBE2M, LOC100288069, OAS3, INTU, MTMR10, ERN2, HNRNPUL2, KMT2B, NUFIP2,
TMEM123, ISOC2, ZNF814, TFDP1, RAB11FIP4, RHOT1, MOB2, ZNF552, NBEAL2, PAK1, LSR, EOLA1-DT, CISD2, HELZ, ZNF526, LINC00630, ANXA2R, TMEM191A, NFXL1, NLRP9, DDX52, VASP, LOC100506114, THOC2, SFT2D1,
OSBPL5, VRK3, ARHGEF1, ADAMTS6, BRI3BP, PPAT, LOC286437, PIH1D1, LPIN2, OTUD4, ANO7, HSPBP1, MIR4701, LOC93622, LOC645405, ABHD2, TMEM86B, MTSS1, CYTH2, ADCY5, PRKDC, AP1AR, KANSL1L, RNH1, LOC100288778,
ANO9, BRCC3, SMIM20, PLEKHA6, TMEM143, PITPNC1, SOAT2, KLF3-AS1, FERMT1, ARHGAP11A, MFSD8, CRACR2B, CYP3A7, NHS, PDS5A, LOC100287896, FANCI, AKAP11, CHID1, ZXDC, KCNQ1OT1, EXOSC5, ARFGEF1, ASB7, SQLE,
KRT8, FAM110A, ZNF468, TUBB1, SEH1L, ZNF33B, CDC45, COMT, QTGAL, EPS8, AMD1, LRP5, PRMT1, MIR641, SMG1P5, LMNA, SH3D19, ARHGEF16, SMC1A, PSMD11, ANKMY1, IRAK1, PLEKHG6, HSPA8, ELL3,
SNORD18B, DUSP18, PCNX3, ZNF638-IT1, PABPC1L, ZNF518A, FRYL, C11ORF48, VIPR1, SLC35A2, SMAD6, SIK2, ZNF783, SLC13A4, ARHGAP11B, GLI1, SLC25A25-AS1, SNORD103A, AKR7A3, LOC100506504, ZNF703, UBN2, FAM81A, CYRIB, DNAAF10,
ZNF524, GPR35, AFG2A, ZNF816, MIR4761, ACAD9, DGKQ, FRY, PRELID2, DCAF4L1, ZNF805, URI1, RPS26, GRWD1, INTS5, LOC100287808, CTU1, SLC18A2, ZNF28, RAD51L3-RFFL, FNIP2, SNORD23, AATF, RBM33, TASP1,
CSPG4, IGFBP6, LMO4, ADCY6, MORC4, DDX46, SMG9, RALGAPA2, COPRS, TMC7, SPNS2, GRSF1, SMG1P3, RGS3, ATP1B1, MMEL1, MRPL1, ACSL5, TMC6, SF1, ALG11, MDN1, LOC100506639, ZNF565, FOXP4,
TSPAN3, FAT1, PVT1, PRXL2B, LNX2, TNFRSF21, XIAP, LOC100505870, HOXB3, TMEM80, DTX3L, AKT2, LASP1NB, NUCLEOLIN, FNDC8, MECP2, VPS37C, SP6, SNORD110, ADCY4, ZNF749, SNORA69, TP53TG5, SCARNA22, PI4KA,
CHD7, SNORD5, MUC3B, USP38, ABCA2, EPPK1, CEP43, CHEK2, RAP1GAP, TRIM72, UBL4A, ERCC1, PYGB, MISFA, CA12, CDK12, CRIP1, PPA2, AFAP1-AS1, AP2B1, LYAR, PCGF2, CLASRP, ZNF784, CCNA2,
BCL2L12, TALDO1, HUWE1, ACTR3B, UMPS, PHC3, CD4, TLNRD1, PACRGL, PMM2, SRSF10, PLEKHA1, ARAP2, ZNF792, ING5, LINC01004, CLMB, SLC12A8, NRARP, PROSER3, PVR, MECOM, GPT2, TREX2, SDHAF1,
RNASET2, NPIPB3, IRS1, ZNF770, SNUPN, HNRNPF, ZNF488, AGMAT, MIR4695, ZNF507, CAMK2D, CSNK1G1, ITPRID2, GPR75, ABCE1, CDIN1, MAGI3

Low expression (669):
COMMD1, ARL2BP, SSR4P1, TYW2, HACE1, ZXDB, SNHG33, CGGBP1, MIR1915HG, WEE2-AS1, ZFYVE1, PXK, SEMA6C, CRYZL1, IL10RB-DT, RAB8B, ZNF134, STX1B, KIAA1614, SYNE3, LOC100507002, TTLL11, ZNF260, FUS, DCTN2,
LOC728752, NBEA, ACTR10, FAM234B, ICA1L, ZFP14, TTN-AS1, MAN2B1, CDC23, FUT8-AS1, MAPK3, C3orf38, H2BC18, H2BC17, FKBP1B, SUGCT, LMOD1, NENF, STON1, CCDC136, FLYWCH2, ZNF483, ZNF75A, RTL8C, SLC4A8,
DNAAF9, H2AC7, KRABD3, RNF187, RAB11FIP3, STON1-GTF2A1L, ZNF566, HLTF, CORO6, LOC100507501, LOC100507554, JKAMP, VAMP4, WBP2, FUT8, QKI, ZNF396, DEGS1, ZNF571-AS1, H2BC15, ELOVL5, C3orf49, SLX1A, SOS2, TEX56P,
SH3BP5, CGRRF1, ACADSB, ACSS2, FADS2, SIRT4, FBXO6, KIF28P, PDE6G, TOX4, RBM20, FBXL2, IRAK1BP1, H4C8, ATP6AP2, BNIP3L, ECI2, FTCD, SMPD1, TCP10L, WDR83OS, AMZ2, SAT2, NINL, UMAD1,
BOLA3-DT, SNW1, FAM161B, PTPRN, TCEA2, WDR83, ABCC5, ATP6V1E2, APOL4, MRI1, CBS, H2BC4, BABAM1, H2BC13, SEPT5-GP1BB, KIF5A, RNASEK-C17orf49, RNF20, ZNF362, OGFRL1, TMEM225B, PFN4, RAB9A, SCPEP1, SCRN2,
MAPK8IP2, FAM184A, PCDHB13, ZNF529, SKIDA1, MARCHF2, SNTA1, HGSNAT, RADX, LOC644762, NR3C1, LINC01431, EAPP, NIPSNAP2, ZNF654, SLC8B1, HCCS, SYT15, TBKBP1, DACT3, MYO5A, C1QL1, GBE1, HYCC1, HAX1,
EVI5L, FBXO15, CALCOCO2, COPE, ZNF410, GAS6-AS1, RNF181, SIX1, RIMKLB, INPP4A, RNF215, AZIN2, GPR155, GRAMD1A, ACO2, CLTCL1, DYNC1LI1, CYB5D2, LYSMD1, ADA, CIMIP2B, KLC1, NDUFA13, ARSA, THEMIS2,
MCUB, SPATA7, HSD17B14, RCAN1, GSTM2, SKP1P2, TTC19, SEMA4F, CYTH3, ZNF420, ZNF571, ZNF404, ID3, EXOC5, GET3, CCDC175, PDE6D, CLDND1, MTRNR2L1, MDGA1, CD99, CMA1, GAA, SGCE, NEDD8-MDP1,
KLHL7, ZNF137P, LANCL1, MAP1LC3B, HADHB, SEPTIN5, LYRM9, TRIM46, CNTNAP1, RNASEK, FNBP1, MVB12B, NEDD8, LCT, SLC30A4, IDH1-AS1, ZNF304, MXRA7, NTAN1, TAB3, ATG2B, DLGAP3, BEND7, SEPTIN6, EPS15L1,
RRAGD, MDH1, MVB12A, SNX6, PKIG, ZNF658, CEP19, DTX3, LZTR1, LOC100506844, GGH, TP53INP2, ADCY9, TMEM268, BBS9, TTN, FBXO44, VDAC3, SHOX2, CERS1, PCOLCE-AS1, SELENON, GRIK1, HMGN2P46, KATNAL1,
HCFC2, STOM, UFSP2, KCTD2, GOLGA7, OSBPL6, SOCS3, TINF2, HOOK3, PCNX4, MPP1, HPF1, TRMT1L, IL27RA, LOC100268168, ACKR2, FADS1, UBL5, ZNF18, TMEM254-AS1, GDAP1, CACHD1, CEP68, DRG1, EXD2,
TINCR, BLVRA, CEP85L, FBXL9P, GAS6, FKBP3, PROX2, IRF2BPL, FAM228B, LPIN1, GET1, COQ6, IFNAR1, ISCA2, GDF1, MBOAT2, ZNF461, TLCD3B, ADGRA2, YPEL5, STARD13, RNF185, IFNAR2, OST4, NBPF8,
ATP5PO, GBA1, DCAF4, GALNT1, FAM120B, FHIP2A, CHURC1-FNTB, SHC4, SEC22C, TRIM36, ADAM11, TTC8, ARFGAP3, CIDECP1, ARNT, FECH, VDAC1, RNF7, CCDC88A, IL10RB, SLC4A9, IL16, ZDBF2, ATPAF2, TMC3,
DUSP10, NT5M, FBXO24, PLEKHF1, EXOC6B, TIGD7, TGFBR3L, CERS5, DLL3, DNASE2, FAM171B, CASTOR1, GALK1, IFT38, PARVB, PRPS2, CPT1B, ZNF688, H2BC5, UCK1, SOAT1, EIF3G, PCDHB10, TSPAN7, BRF2,
SLC25A34, NT5C3B, PSMB4, POMT1, SCAMP5, TEX14, ZNF512B, NGDN, CERCAM, TFIP11, DTD2, SATB2, MOB3A, NDUFV3, ETFDH, H2AC12, CPED1, APBB1, SLC26A2, CSRP2, LRRC41, ZNF319, IPO5P1, PSMD4, PRKAR2B,
ZNF93, C19orf53, GSTM4, ERO1B, TTYH2, CTSF, GADD45B, AKR1B1, TPST1, RMC1, SCHIP1, OAT, P2RX5, TRAFD1, RNF14, ADORA2A, SMYD3, DCAF5, TIPRL, PDK3, NCKAP1L, PIM1, HTR7P1, ANO10, ATP10D,
ATP11C, H1-4, AMOTL1, WHRN, NKIRAS1, RAB11FIP2, NCOA1, ODAD3, ZNF615, ZC3H14, SNX17, EPHA4, ATP6V1E1, SUGP1, CATSPERD, UQCRC1, IQCJ-SCHIP1, FAM220A, TAOK3, CRTAP, CDC27, NAGK, SLC16A13, CYTH1, PI4KAP1,
NEK1, ADAMTSL4, SNAPC1, RIMS3, BABAM2, ZNF839, TRAPPC5, VIPAS39, MORN4, SMIM7, HADHA, TNXB, ARL8B, BBS5, MAP1LC3B2, CPE, XAB2, RAPGEF4, MBLAC1, GRIN3A, BEX3, FERMT2, ATP5MJ, C16orf95, CPQ,
ASH2L, RAPGEF1, CIRBP, OS9, ABHD8, SOCS2, LOC124685, S1PR2, GAMT, SPTSSA, CYLD, C1S, PRCP, FZD1, RSU1, VPS37A, KHDC1, H1-2, ATP6V1G1, ACOX2, ZNF358, RTCB, KLHL13, DYRK3, DHRS7,
RBKS, INKA1, TMCC2, GNPDA2, CNEP1R1, GPR156, ARNT2, ATG7, PCM1, H3C4, LOC100507437, SMAD4, SPMIP4, KLHDC8B, NEMF, ZNF271P, FAM161A, GREB1, ERLIN2, ACOT9, APLF, PNPLA3, SH3BGR, ARG2, SYNGR1,
CHN1, ATP6V1B2, DUBR, DTNB, TRAPPC6B, ZNF681, TRIM45, APOO, FAIM, RASSF2, H2BC7, ABCC6, H4C16, LRRFIP2, MST1P2, CFL2, PFKFB4, NPC2, SLC51A, TMEM45A, TOMM40L, PRKAR2A-AS1, ERCC4, SLC25A51, MGST3,
JAZF1, PIP5KL1, ACAP1, BCL7C, SYNGR3, MAPK11, MDFIC, HEATR6, TMEM220, SRRM3, DLD, NUCB2, TLN2, GPR161, SOD1, COMMD10, TOM1L2, CCSER2, FOXN3-AS1, EPM2AIP1, DVL2, STAT5B, C7orf25, SNHG32, PPP1R21,
MAP2K4, CHKB-CPT1B, HSPA13, NECAB3, DSTYK, LINC00235, ZNF815P, PITPNM2, ZDHHC24, NDUFA11, ITGA5, ZNG1E, NDEL1, PIP5K1A, FBXO7, FLJ41757, RAB2B, BOLA2, ACMSD, GMPR2, APOBEC3F, PTPRU, HLA-L, TRAPPC1, VPS45,
LTBP2, LCP1, ARHGEF10, PTGER4, NAV2, SLC25A42, RPSA2, STIMATE, BTG3, ATP1B3, ZNF101, SLC35D1, BLMH, CSGALNACT2, HEG1, BBOF1, NPR1, SPECC1L, TRIM9, OSTM1, ARMH4, ANO8, STIMATE-MUSTN1, TGFBR1, L3HYPDH,
RNF170, FHL1, UQCR11, ARL8A, PTPRG, RNF115, CPLANE1, DDTL, UNC119, HDGFL3, ZNF527, DAD1, DOK3, UBXN2A, LRRC23, COQ5, MITF, WHAMMP3, TFDP2, ARHGAP17, MN1, SNX24, NAA38, FAXC, MAD2L2,
IER5, PCGF6, DCTN3, ABCA3, CHMP6, MYL6B, H4C5, FXR2, PEX19, WIPF1, RFESD, RECK, RENBP, DAPK3, PLEKHO1, CPPED1, KCNC4, GNG4, SAMM50, GIT2, LBH, SRP54, DNAJC6, PTPRS, NCK1,
HOMER3, IGDCC4, ACTA1, PIGH, PEX11B, DDT, SIN3B, BABAM2-AS1, ZNF462, KIFAP3, TKTL1, BRK1, EIF4A3, RFLNB, RASSF4, PORCN, SYNM, SEC23A, C1R

Gene set: WIDR
